# VLCAD deficiency

Organism: Homo sapiens
Source: Enrichr library Rare Diseases AutoRIF ARCHS4 Predictions
Set type: genes associated with a disease
Resource: https://amp.pharm.mssm.edu/geneshot/

Genes (200):
CYP2D6, RP5-966M1.6, INHBC, CYP4F12, UGT2B4, ALB, POR, MTTP, RP11-903H12.5, TMT1A, SERPINA5, F12, ARG1, ADH6, CFHR4, RGN, APOC1, RBP4, AGXT, C8B, FMO5, FGB, HP, PC, ASGR1,
ABCG8, UGT2B7, HPX, SLC39A14, ASL, UROC1, SLC22A1, HAO2, CYP2E1, SLC38A3, C4B_2, GJB1, NR1H4, PCK1, OTC, LDHD, SLC25A47, MTARC2, APOA2, SERPINC1, ORM1, TM4SF5, APOB, PCK2, SEPHS2,
FGL1, ACSM2B, GYS2, CPB2, HGD, SERPINA4, CP, PLGLB2, CYP2C9, ARSL, BHMT2, SLC22A7, NR1I2, PRODH2, HYAL1, ASGR2, SERPINA11, C6, ACOX2, TFR2, ANG, AFM, PGLYRP2, CFHR3, PLG,
SLC2A2, F5, CYP2C18, F7, ANGPTL3, MLXIPL, AOX1, AMBP, HAO1, TF, TMEM82, PON1, ABCC2, GPT, ORM2, APOC2, APOH, ADH1C, TRIM15, SAA4, CYP4F2, SLC27A2, F11, F2, C9,
C4A, NAT2, TST, CERS2, BAAT, HPN, MST1, PCYT2, ITIH3, C2, HSD17B6, VTN, CFI, HPD, C4BPA, ACY1, UGT1A4, ITIH1, APOC4-APOC2, PKLR, SNTB1, AHSG, MTND4P20, ACAA1, ADH4,
TDO2, PLA2G12B, CIDEB, CFH, FGA, APOA5, FTCD, AKR1C4, MAT1A, SLC28A1, F13B, RAB17, ITIH4, SLCO1B1, SLC39A5, ITIH2, C3, MBL2, KNG1, FGG, EHHADH, ABCC6, ALDH4A1, AGXT2, RBP5,
ABCB4, SMLR1, CFB, SLC5A9, C8A, ADH1B, CFHR2, ACSS2, SEC16B, F9, RP4-608O15.3, HNF4A, MST1P2, FABP1, SERPINA1, HGFAC, G6PC1, SERPIND1, C4B, AADAC, CYP4A11, HPR, UGT2B10, REEP6, APOM,
ABCG5, SERPINF2, CFHR5, APCS, KHK, C3P1, EPHX1, HMGCS2, DPYS, C5, SERPINA7, A1CF, SEMA4G, SHMT1, APOC3, PROC, ENTPD5, ACSM5, A2M, SELENOP, CYP2C8, PAH, ADH1A, GLYCTK, AGT
